Organism: Drosophila melanogaster
Source: Alliance of Genome Resources curated wild-type expression

Genes expressed here (1):
- dpr10 (defective proboscis extension response 10): (embryonic stage 16, in situ reporter) PMID:30714906; (embryonic stage 17, in situ reporter) PMID:30714906

Further genes annotated to more specific terms (4):
caps, Ip6k, ko, mtSSB

Structure: A1-7 dorsal oblique muscle 1
The dorsal-most dorsal oblique muscle of embryonic/larval abdominal segments 1-7.
Identifier: FBbt:00058437
Synonyms: A1-7 deo4; A1-7 DO1; A1-7 dorsal external oblique 4
Parent terms: is a A1-7 dorsal oblique muscle; is a dorsal oblique muscle 1
Child terms with annotated genes: muscle cell of A1-7 dorsal oblique muscle 1 (4); abdominal 2 dorsal oblique muscle 1 (1); abdominal 7 dorsal oblique muscle 1 (1)
